Griscelli syndrome type 2
Mus musculus, Alliance of Genome Resources disease annotations

A Griscelli syndrome characterized by silvery gray sheen of the hair, hypopigmentation of the skin and immunodeficiency with or without neurologic impairment that has material basis in mutation in the RAB27A gene on chromosome 15q21.3.

Identifier: DOID:0060833
Synonyms: Griscelli-Prunieras syndrome type 2; Griscelli-Pruniéras syndrome type 2; Griscelli syndrome with hemophagocytic syndrome; GS2; hypopigmentation-immunodeficiency with or without neurologic impairment syndrome; PAID syndrome
Parent terms: is a Griscelli syndrome
Evidence codes: IEA electronic annotation

Associated genes (1):
- Rab27a (RAB27A, member RAS oncogene family): implicated via orthology, IEA based on RAB27A (Hsa)
